Kinase: TESK1 (testis associated actin remodelling kinase 1)
Species: Homo sapiens
Database: KEA3, The Kinase Library library
Content: substrates predicted from peptide-array kinase motifs

Predicted substrates (80):
RPRD2, YBX1, WIPF2, RBM39, PRKAB1, ACLY, CD2AP, DAG1, RBBP6, BCS1L, RIPOR3, PGAM1, ZC3H4, BUD23, H3C2, CSF1R, DLG5, PRKCD, VCL, RGPD1, PTK2B, SEC23B, GSE1, DBN1, AFAP1L2,
PPP1R14B, RP2, RANBP2, GBE1, ABI2, FHL2, OCIAD1, VIL1, DDR1, CWF19L2, HOXA10, HGS, ZDHHC5, PPP1R8, PGAM4, H3C4, VHL, H3C12, USP54, PLD2, PUM1, GSN, CEP170, CDC42BPB, SYNJ2,
SCAF1, H3C1, TJP1, RGPD2, RGPD4, ATP5PD, H3C7, TTN, PLCG2, TRA2A, EWSR1, YBX3, ZDHHC8, H3C6, BCR, VAV1, H3C8, H3C10, CDK12, SPRR2B, SAV1, H3C11, H3C3, HNRNPA1, WASHC2A,
PRKCI, RGPD3, RAD51AP1, MPL, WASHC2C
